Organism: Mus musculus
Source: Enrichr library Tabula Muris
Set type: marker genes of a cell type
Resource: https://tabula-muris.ds.czbiohub.org/

Genes (84):
- Abca12 (ATP-binding cassette, sub-family A member 12)
- Ace2 (angiotensin converting enzyme 2)
- Acer1 (alkaline ceramidase 1)
- Acsl1 (acyl-CoA synthetase long-chain family member 1)
- Aldh3b2 (aldehyde dehydrogenase 3 family, member B2)
- Ankrd35 (ankyrin repeat domain 35)
- Bag2 (BCL2-associated athanogene 2)
- Bspry (B-box and SPRY domain containing)
- Calml3 (calmodulin-like 3)
- Cldn17 (claudin 17)
- Cldn4 (claudin 4)
- Clic3 (chloride intracellular channel 3)
- Cnfn (cornifelin)
- Cst6 (cystatin E/M)
- Dbi (diazepam binding inhibitor)
- Dlg2 (discs large MAGUK scaffold protein 2)
- Dmkn (dermokine)
- Dsc2 (desmocollin 2)
- Efna3 (ephrin A3)
- Elovl4 (ELOVL fatty acid elongase 4)
- Endou (endonuclease, polyU-specific)
- Entpd3 (ectonucleoside triphosphate diphosphohydrolase 3)
- Ephx3 (epoxide hydrolase 3)
- Fabp5 (fatty acid binding protein 5, epidermal)
- Fam25a (family with sequence similarity 25, member A)
- Fdps (farnesyl diphosphate synthetase)
- Fgfbp1 (fibroblast growth factor binding protein 1)
- Foxn1 (forkhead box N1)
- Gja1 (gap junction protein, alpha 1)
- Gltp (glycolipid transfer protein)
- Grhl1 (grainyhead like transcription factor 1)
- Grhl3 (grainyhead like transcription factor 3)
- Gsn (gelsolin)
- Gsta1 (glutathione S-transferase, alpha 1 (Ya))
- Gsta2 (glutathione S-transferase, alpha 2 (Yc2))
- Rbp2 (retinol binding protein 2, cellular)
- Krt32 (keratin 32)
- Krtdap (keratinocyte differentiation associated protein)
- Lgals3 (lectin, galactose binding, soluble 3)
- Lss (lanosterol synthase)
- Ly6d (lymphocyte antigen 6 family member D)
- Ly6g6c (lymphocyte antigen 6 family member G6C)
- Lypd3 (Ly6/Plaur domain containing 3)
- Mall (mal, T cell differentiation protein-like)
- Metrnl (meteorin, glial cell differentiation regulator-like)
- Mocos (molybdenum cofactor sulfurase)
- Mt4 (metallothionein 4)
- Myo5b (myosin VB)
- Ndrg2 (N-myc downstream regulated gene 2)
- Notch3 (notch 3)
- Pdlim2 (PDZ and LIM domain 2)
- Pdzk1ip1 (PDZK1 interacting protein 1)
- Perp (PERP, TP53 apoptosis effector)
- Pir (pirin)
- Pkp1 (plakophilin 1)
- Pla2g4e (phospholipase A2, group IVE)
- Pla2g4f (phospholipase A2, group IVF)
- Rbp7 (retinol binding protein 7, cellular)
- Ppl (periplakin)
- Prss53 (serine protease 53)
- Psapl1 (prosaposin-like 1)
- Pycard (PYD and CARD domain containing)
- Rab25 (RAB25, member RAS oncogene family)
- Rdh12 (retinol dehydrogenase 12)
- Rhbg (Rh family B glycoprotein)
- Rhov (ras homolog family member V)
- Sbsn (suprabasin)
- Scnn1a (sodium channel, nonvoltage-gated 1 alpha)
- Sdc3 (syndecan 3)
- Sdr16c5 (short chain dehydrogenase/reductase family 16C, member 5)
- Slc5a1 (solute carrier family 5 (sodium/glucose cotransporter), member 1)
- Smagp (small cell adhesion glycoprotein)
- Spink5 (serine peptidase inhibitor, Kazal type 5)
- Sprr1a (small proline-rich protein 1A)
- Sprr1b (small proline-rich protein 1B)
- Sult2b1 (sulfotransferase family, cytosolic, 2B, member 1)
- Me1 (malic enzyme 1, NADP(+)-dependent, cytosolic)
- Tgm1 (transglutaminase 1, K polypeptide)
- Tgm3 (transglutaminase 3, E polypeptide)
- Them5 (thioesterase superfamily member 5)
- Tmprss11d (transmembrane protease, serine 11d)
- Tmprss4 (transmembrane protease, serine 4)
- Trex2 (three prime repair exonuclease 2)
- Ttc22 (tetratricopeptide repeat domain 22)

Gene list: Keratinocyte Tongue CL:0000312
